GO term: regulation of osteoblast proliferation
Species: Macaca mulatta
Database: Gene Ontology annotations
Description: Any process that modulates the frequency, rate or extent of osteoblast proliferation.
Identifier: GO:0033688
Parent terms: is a regulation of cell population proliferation
Regulates: regulates osteoblast proliferation
Child terms with annotated genes: negative regulation of osteoblast proliferation (9); positive regulation of osteoblast proliferation (7)
Aspect: biological process
Evidence codes: IEA electronic annotation

Genes annotated directly (1):
- RHOA (ras homolog family member A): involved in, IEA

Further genes annotated to more specific terms (16):
ATRAID, BMP2, CCN1, EIF2AK2, GDPD2, GREM1, HPSE, ITGAV, ITGB3, LTF, MN1, NELL1, PLXNB1, SFRP1, SMAD3, TMEM119
